Organism: Homo sapiens
Source: Harmonizome dataset Pathway Commons Protein-Protein Interactions
Set type: interacting protein
Association: protein-protein associations from low-throughput or high-throughput protein-protein interaction data
Measurement: association by data aggregation

Genes (27):
- BLK (BLK proto-oncogene, Src family tyrosine kinase)
- CBL (Cbl proto-oncogene)
- CD247 (CD247 molecule)
- CUL4A (cullin 4A)
- EGFR (epidermal growth factor receptor)
- EPHA2 (EPH receptor A2)
- ERBB2 (erb-b2 receptor tyrosine kinase 2)
- FGFR1 (fibroblast growth factor receptor 1)
- FGR (FGR proto-oncogene, Src family tyrosine kinase)
- FLT3 (fms related receptor tyrosine kinase 3)
- FYN (FYN proto-oncogene, Src family tyrosine kinase)
- GAB1 (GRB2 associated binding protein 1)
- GSK3B (glycogen synthase kinase 3 beta)
- HCK (HCK proto-oncogene, Src family tyrosine kinase)
- LAT (linker for activation of T cells)
- LCK (LCK proto-oncogene, Src family tyrosine kinase)
- LYN (LYN proto-oncogene, Src family tyrosine kinase)
- PAFAH1B2 (platelet activating factor acetylhydrolase 1b catalytic subunit 2)
- PDGFRB (platelet derived growth factor receptor beta)
- SRC (SRC proto-oncogene, non-receptor tyrosine kinase)
- SYK (spleen associated tyrosine kinase)
- TIMM50 (translocase of inner mitochondrial membrane 50)
- UBC (ubiquitin C)
- UBE4A (ubiquitination factor E4A)
- VAV1 (vav guanine nucleotide exchange factor 1)
- YES1 (YES proto-oncogene 1, Src family tyrosine kinase)
- ZAP70 (zeta chain of T cell receptor associated protein kinase 70)

Set: SLA
Src-like-adaptor.  (NCBI Entrez Gene Database, 6503)
Link: http://www.ncbi.nlm.nih.gov/gene/6503
